R3HDML (Homo sapiens): relations recorded in curated interaction databases

R3HDML interacts with APP (BioGRID) [PMID 21832049]; CDK7 (BioGRID) [PMID 33961781]; HSPA5 (BioGRID) [PMID 33961781]; PLEC (IntAct/BioGRID) [PMID 30021884].